PD191990
Homo sapiens, Probes & Drugs

Targets (5):
- CACNA1C (calcium voltage-gated channel subunit alpha1 C): biochemical pActivity 4.89
- CYP3A4 (cytochrome P450 family 3 subfamily A member 4): biochemical pActivity 5.48
- SCN5A (sodium voltage-gated channel alpha subunit 5): biochemical pActivity 5.04
- FFAR4 (free fatty acid receptor 4): biochemical pActivity 6.5; cellular pActivity 7.03
- KCNH2 (potassium voltage-gated channel subfamily H member 2): biochemical pActivity 4.26
